nucleoside diphosphate kinase activity (GO:0004550)
Mus musculus, miEAA, GO Annotations indirect mature

microRNAs (17):
- mmu-miR-124-3p
- mmu-miR-15a-5p
- mmu-miR-181b-5p
- mmu-miR-30a-5p
- mmu-miR-324-3p
- mmu-miR-329-3p
- mmu-miR-342-3p
- mmu-miR-362-3p
- mmu-miR-377-3p
- mmu-miR-466f-3p
- mmu-miR-466i-3p
- mmu-miR-466q
- mmu-miR-467f
- mmu-miR-669c-3p
- mmu-miR-7001-3p
- mmu-miR-7b-5p
- mmu-miR-9-5p
